Cell type: T cells, Brain
Species: Homo sapiens
Database: singleCellBase
Subtypes: T helper 1 cells; T helper 17 cells; Memory T cells
Papers: Transcriptomic and clonal characterization of T cells in the Human central nervous system | CellSIUS provides sensitive and specific detection of rare cell populations from complex single-cell RNA-seq data | Neuronal vulnerability and multilineage diversity in multiple sclerosis | An Integrative Model of Cellular States, Plasticity, and Genetics for Glioblastoma | A micropeptide encoded by lncRNA MIR155HG suppresses autoimmune inflammation via modulating antigen presentation
Tissue: Brain

Markers, PMID 32948672 (2):
- CXCR3 (C-X-C motif chemokine receptor 3)
- KLRB1 (killer cell lectin like receptor B1)

Markers, PMID 32948672 (2):
CCR6, KLRB1

Markers, PMID 32948672 (1):
S100A4

Markers, PMID 31315641 (2):
CD3G, CD3D

Markers, PMID 31316211 (6):
- CCL5 (C-C motif chemokine ligand 5)
- CXCR4 (C-X-C motif chemokine receptor 4)
- ITGA4 (integrin subunit alpha 4)
- PRF1 (perforin 1)
- SKAP1 (src kinase associated phosphoprotein 1)
- TRAC (T cell receptor alpha constant)

Markers, PMID 31327527 (4):
CD3G, CD3E, CD2, CD3D

Markers, PMID 32937302 (3):
CD3G CD28 CD3D

Markers, PMID 32948672 (1):
- GATA3 (GATA binding protein 3)

Markers, PMID 32961131 (10):
CD69 CD3D CD7 IL2RG CD79A PECAM1 NEUROD1 PTPRC LSP1 RUNX3

Markers, PMID 32989329 (3):
CD25, CTLA4, ICOS
